# glycine C-acetyltransferase activity

Organism: Canis lupus familiaris
Source: Gene Ontology annotations
Aspect: molecular function
Evidence codes: IEA electronic annotation

Catalysis of the reaction: acetyl-CoA + glycine = L-2-amino-3-oxobutanoate + CoA.

Genes annotated directly (1):
- GCAT (glycine C-acetyltransferase): enables, IEA

Identifier: GO:0008890
Parent terms: is a C-acetyltransferase activity; is a amino acid acyltransferase activity
